absent enteric neurons
Mus musculus (genes given as human orthologs), Harmonizome dataset MPO Gene-Phenotype Associations

absence of the neurons that innervate the esophagus, stomach, small and large bowel (Mammalian Phenotype Ontology, MP_0001048)

Link: http://www.informatics.jax.org/searches/Phat.cgi?id=MP:0001048
Set type: phenotype
Association: gene-phenotype associations from phenotyping studies of knockout mice
Measurement: association by various assays depending on phenotype

Genes (8):
ASCL1 ECE1 EDN3 GDNF GFRA1 IHH RET SALL4
